duodenal stenosis
Homo sapiens, Harmonizome dataset HPO Gene-Disease Associations

The narrowing or partial blockage of a portion of the duodenum. (Human Phenotype Ontology, HP_0100867)

Link: http://compbio.charite.de/hpoweb/showterm?id=HP:0100867
Set type: phenotype
Association: gene-phenotype associations by mapping disease genes to disease phenotypes
Measurement: association by data aggregation

Genes (31):
- ACTG2 (actin gamma 2, smooth muscle)
- BRCA2 (BRCA2 DNA repair associated)
- BRIP1 (BRCA1 interacting DNA helicase 1)
- BUB1 (BUB1 mitotic checkpoint serine/threonine kinase)
- BUB1B (BUB1 mitotic checkpoint serine/threonine kinase B)
- BUB3 (BUB3 mitotic checkpoint protein)
- CEP57 (centrosomal protein 57)
- ERCC4 (ERCC excision repair 4, endonuclease catalytic subunit)
- FANCA (FA complementation group A)
- FANCB (FA complementation group B)
- FANCC (FA complementation group C)
- FANCD2 (FA complementation group D2)
- FANCE (FA complementation group E)
- FANCF (FA complementation group F)
- FANCG (FA complementation group G)
- FANCI (FA complementation group I)
- FANCL (FA complementation group L)
- FANCM (FA complementation group M)
- FBN2 (fibrillin 2)
- FOXF1 (forkhead box F1)
- GATA1 (GATA binding protein 1)
- ITGA6 (integrin subunit alpha 6)
- ITGB4 (integrin subunit beta 4)
- PALB2 (partner and localizer of BRCA2)
- PORCN (porcupine O-acyltransferase)
- RAD51C (RAD51 paralog C)
- RARB (retinoic acid receptor beta)
- SHH (sonic hedgehog signaling molecule)
- SLX4 (SLX4 structure-specific endonuclease subunit)
- STRA6 (signaling receptor and transporter of retinol STRA6)
- TTC7A (tetratricopeptide repeat domain 7A)
